Relations of Homo sapiens SUPT20HL1 in curated interaction databases, through Pathway Commons

SUPT20HL1 interacts with CUL1 (IntAct/BioGRID) [PMID 21145461].